AADAC (Homo sapiens): relations recorded in curated interaction databases

AADAC interacts with APPBP2 (IntAct/BioGRID) [PMID 32296183]; HNF1A (BIND) [PMID 14988562].